Organism: Sus scrofa
Source: Gene Ontology annotations
Aspect: biological process
Evidence codes: IBA biological aspect of ancestor; IEA electronic annotation; ISS sequence or structural similarity

Genes annotated directly (3):
- STUB1 (STIP1 homology and U-box containing protein 1): involved in, IBA; IEA
- OGT (O-linked N-acetylglucosamine (GlcNAc) transferase): involved in, IEA; ISS
- CAPN3 (calpain 3): involved in, ISS

Genes annotated directly: involved in, IEA (8):
CLN6, TRIM32, BAD, PERP, HDAC2, TBC1D10A, FGFR4, ASPH

Further genes annotated to more specific terms (23):
- ADAM8 (ADAM metallopeptidase domain 8)
- ADRA2A (adrenoceptor alpha 2A)
- ANXA2 (annexin A2)
- APOE (apolipoprotein E)
- ARHGEF2 (Rho/Rac guanine nucleotide exchange factor 2)
- BAG2 (BAG cochaperone 2)
- CLEC3B (C-type lectin domain family 3 member B)
- F12 (coagulation factor XII)
- IFNG (interferon gamma)
- MELTF (melanotransferrin)
- MYH9 (myosin heavy chain 9)
- NKD2 (NKD inhibitor of WNT signaling pathway 2)
- NRDC (nardilysin convertase)
- PACSIN3 (protein kinase C and casein kinase substrate in neurons 3)
- PLGRKT (plasminogen receptor with a C-terminal lysine)
- RHBDD1 (rhomboid domain containing 1)
- SNX33 (sorting nexin 33)
- SNX9 (sorting nexin 9)
- SUFU (SUFU negative regulator of hedgehog signaling)
- TNF (tumor necrosis factor)
- TNFRSF1B (TNF receptor superfamily member 1B)
- TNP1 (transition protein 1)
- TNP2 (transition protein 2)

GO term: positive regulation of proteolysis
Any process that activates or increases the frequency, rate or extent of the hydrolysis of a peptide bond or bonds within a protein.
Identifier: GO:0045862
Synonyms: positive regulation of peptidolysis; up regulation of proteolysis; up-regulation of proteolysis; upregulation of proteolysis
Parent terms: is a regulation of proteolysis; is a positive regulation of protein metabolic process
Regulates: positively regulates proteolysis
Child terms with annotated genes: positive regulation of peptidase activity (1); positive regulation of protein processing (12); positive regulation of membrane protein ectodomain proteolysis (10)
